Organism: Mus musculus
Source: miEAA, miRWalk GO mature

microRNAs (4):
- mmu-miR-181a-5p
- mmu-miR-26a-5p
- mmu-miR-7b-5p
- mmu-miR-425-5p

microRNA set: GO0046933 hydrogen ion transporting atp synthase activity rotational mechanism
